purine-containing compound metabolic process
Homo sapiens, Harmonizome dataset GO Biological Process Annotations 2015

The chemical reactions and pathways involving a purine-containing compound, i.e. any compound that contains purine or a formal derivative thereof. (Gene Ontology, GO_0072521)

Link: http://amigo.geneontology.org/amigo/term/GO:0072521
Set type: biological process

Genes (252):
ABCG2, ACACA, ACACB, ACLY, ACOT7, ACP3, ADA, ADA2, ADCY1, ADCY10, ADCY2, ADCY3, ADCY4, ADCY5, ADCY6, ADCY7, ADCY8, ADCY9, ADCYAP1, ADK, ADM, ADORA2A, ADSL, ADSS1, ADSS2,
AHCY, AHCYL1, AHCYL2, AK1, AK2, AK3, AK5, AK9, ALDOA, AMD1, AMPD1, AMPD2, AMPD3, APIP, APRT, AQP1, ATIC, ATP2B2, ATP5F1A, ATP5F1B, ATP5F1C, ATP5F1D, ATP5F1E, ATP5MC1, ATP5MC2,
ATP5MC3, ATP5ME, ATP5MF, ATP5MG, ATP5MGL, ATP5PB, ATP5PD, ATP5PF, ATP5PO, ATP6V0A1, ATP6V0A2, ATP6V0A4, ATP6V1A, ATP6V1B1, ATP6V1B2, ATP7A, BAD, BHMT, BHMT2, BPNT1, CACNB4, CALCRL, CARMIL1, CAT, CHCHD10,
COASY, CROT, CTNS, DCAKD, DCK, DGUOK, DMAC2L, DNMT3A, DNMT3B, DPYD, ENPP1, ENPP4, ENTPD5, FHIT, FIGNL1, FXN, G6PC1, GART, GCKR, GDA, GMPR, GMPR2, GMPS, GNMT, GPX1,
GUCA2B, GUCY1A1, GUCY1A2, GUCY1B1, GUCY2C, GUCY2D, GUCY2F, GUK1, HINT1, HMGCR, HPRT1, HTR2B, HTR2C, IMPDH1, IMPDH2, ITPA, LDHC, MACROD1, MACROD2, MAPDA, MAT1A, MAT2A, MAT2B, MCCC2, MCEE,
MLYCD, MPG, MRI1, MSH2, MT-ATP6, MT-ATP8, MT-CO1, MTAP, MTHFD1, MTHFD2L, MTHFR, MTO1, MUTYH, NADK, NDUFS1, NIPSNAP2, NME1, NME3, NME4, NME5, NME6, NME7, NME8, NME9, NPPA,
NPPB, NPPC, NPR1, NPR2, NSF, NT5C, NT5C1A, NT5C2, NT5C3A, NT5E, NUDT1, NUDT15, NUDT16, NUDT18, NUDT7, NUDT9, OARD1, OCLN, OGA, OGG1, OSGEP, OSGEPL1, PAICS, PANK1, PANK2,
PANK3, PANK4, PAPSS1, PAPSS2, PDE10A, PDE11A, PDE1A, PDE1B, PDE2A, PDE3A, PDE3B, PDE4A, PDE4B, PDE4C, PDE4D, PDE5A, PDE6A, PDE6B, PDE7A, PDE7B, PDE8A, PDE8B, PFAS, PKLR, PNP,
PPAT, PPCDC, PPCS, PRKAG2, PRPS1, PRPS2, PRTFDC1, PTGDR, PTH, PTHLH, RAMP2, RORA, RP2, SAMHD1, SHMT1, SLC16A9, SLC17A1, SLC17A3, SLC22A11, SLC22A12, SLC25A13, SLC25A25, SLC26A1, SLC26A2, SLC2A9,
SLC35B2, SLC35B3, STOML2, SULT1A1, SULT1A2, SULT1B1, SULT1C2, SULT1C4, SULT1E1, SULT2A1, SULT2B1, SULT4A1, SURF1, TAAR1, TCIRG1, TEFM, TGFB1, TP53RK, TRMT61B, UCN2, UQCRB, UQCRC1, UQCRC2, UQCRH, URAD,
VPS9D1, XDH
